# positive regulation of inflammatory response (GO:0050729)

Organism: Mus musculus
Source: miEAA, GO Annotations indirect mature

microRNAs (186):
mmu-miR-1942, mmu-miR-292a-5p, mmu-miR-328-3p, mmu-miR-129-5p, mmu-miR-125b-5p, mmu-miR-105, mmu-miR-466d-5p, mmu-miR-431-5p, mmu-miR-3095-5p, mmu-miR-297a-5p, mmu-miR-329-3p, mmu-miR-466i-5p, mmu-let-7e-5p, mmu-miR-669e-5p, mmu-miR-425-5p, mmu-miR-9-5p, mmu-miR-466h-3p, mmu-miR-690, mmu-miR-466c-3p, mmu-miR-3112-5p, mmu-miR-152-3p, mmu-miR-122-5p, mmu-miR-599, mmu-miR-155-5p, mmu-miR-880-3p,
mmu-miR-7b-5p, mmu-miR-669a-3-3p, mmu-miR-3088-3p, mmu-miR-541-5p, mmu-miR-5124a, mmu-miR-148b-3p, mmu-miR-466a-3p, mmu-miR-340-5p, mmu-miR-298-5p, mmu-miR-455-3p, mmu-miR-486a-5p, mmu-miR-208a-5p, mmu-miR-376b-3p, mmu-miR-495-3p, mmu-miR-10a-5p, mmu-miR-21a-5p, mmu-miR-1933-3p, mmu-miR-30d-5p, mmu-miR-19b-3p, mmu-miR-20a-5p, mmu-miR-125a-5p, mmu-miR-326-3p, mmu-miR-466f-3p, mmu-miR-511-5p, mmu-miR-3074-2-3p,
mmu-miR-302b-3p, mmu-miR-3074-1-3p, mmu-miR-3086-3p, mmu-miR-30a-5p, mmu-miR-7017-5p, mmu-miR-741-3p, mmu-miR-669o-3p, mmu-miR-200b-3p, mmu-miR-101b-3p, mmu-miR-182-5p, mmu-miR-466k, mmu-miR-3471, mmu-miR-351-5p, mmu-miR-338-5p, mmu-miR-1941-5p, mmu-miR-149-5p, mmu-miR-1931, mmu-miR-7a-1-3p, mmu-miR-466o-3p, mmu-miR-296-3p, mmu-miR-3090-3p, mmu-miR-10b-5p, mmu-miR-466b-3p, mmu-miR-344f-5p, mmu-miR-101a-3p,
mmu-miR-758-3p, mmu-miR-27a-3p, mmu-miR-342-3p, mmu-miR-297b-3p, mmu-miR-1a-3p, mmu-miR-210-3p, mmu-miR-146a-5p, mmu-miR-694, mmu-miR-125b-2-3p, mmu-miR-1960, mmu-miR-207, mmu-miR-291a-3p, mmu-miR-804, mmu-miR-546, mmu-miR-302a-3p, mmu-miR-3470b, mmu-miR-1b-5p, mmu-miR-1896, mmu-miR-144-3p, mmu-miR-15a-5p, mmu-miR-5125, mmu-miR-26a-5p, mmu-miR-384-5p, mmu-miR-16-5p, mmu-miR-19a-3p,
mmu-miR-466p-3p, mmu-miR-224-5p, mmu-miR-5101, mmu-miR-466d-3p, mmu-miR-466q, mmu-miR-1894-3p, mmu-miR-499-5p, mmu-miR-7a-2-3p, mmu-miR-1199-5p, mmu-miR-21a-3p, mmu-miR-301b-3p, mmu-miR-3065-5p, mmu-miR-203-3p, mmu-miR-3087-3p, mmu-miR-871-5p, mmu-miR-677-5p, mmu-miR-30c-5p, mmu-miR-467g, mmu-miR-1195, mmu-miR-3473c, mmu-miR-135a-5p, mmu-miR-467f, mmu-miR-188-3p, mmu-miR-433-3p, mmu-miR-669f-3p,
mmu-miR-487b-3p, mmu-miR-375-3p, mmu-miR-7a-5p, mmu-miR-466m-3p, mmu-miR-3097-5p, mmu-miR-875-3p, mmu-miR-5627-5p, mmu-miR-343, mmu-miR-1943-5p, mmu-miR-669a-3p, mmu-miR-92a-2-5p, mmu-miR-29a-3p, mmu-miR-148a-3p, mmu-miR-466l-5p, mmu-miR-1970, mmu-miR-362-5p, mmu-miR-1938, mmu-miR-23a-3p, mmu-miR-294-3p, mmu-miR-345-3p, mmu-miR-290a-5p, mmu-miR-714, mmu-miR-1946b, mmu-miR-222-3p, mmu-miR-706,
mmu-miR-466n-3p, mmu-miR-331-3p, mmu-miR-1946a, mmu-miR-3082-5p, mmu-miR-223-3p, mmu-miR-135a-2-3p, mmu-miR-23b-3p, mmu-miR-24-3p, mmu-miR-1306-5p, mmu-miR-712-5p, mmu-miR-467b-5p, mmu-miR-3071-5p, mmu-miR-17-5p, mmu-miR-466e-3p, mmu-miR-30e-5p, mmu-miR-669m-3p, mmu-miR-324-3p, mmu-miR-339-5p, mmu-miR-1894-5p, mmu-miR-362-3p, mmu-miR-3110-5p, mmu-miR-5135, mmu-miR-295-3p, mmu-miR-466i-3p, mmu-miR-3057-3p,
mmu-miR-106a-5p, mmu-miR-30b-5p, mmu-miR-486b-5p, mmu-miR-669c-3p, mmu-miR-3089-5p, mmu-miR-1969, mmu-miR-466l-3p, mmu-miR-320-3p, mmu-miR-124-3p, mmu-miR-1192, mmu-miR-302d-3p
